# KURAMOCHI

Organism: Homo sapiens
Source: Harmonizome dataset DepMap CRISPR Gene Dependency
Set type: cell line
Association: gene-cell line associations by sensitivity of cell line to gene knockdown
Measurement: relative cell proliferation

Genes (350):
MEX3D, TMTC1, EMX2, BMAL2, DNAI7, MECOM, H1-1, TFF2, PLAA, NLK, MAN1A2, H4C2, FAM193B, MARCHF2, H1-6, OR52I1, FGL1, GFRA4, MN1, HS3ST3B1, IFI27L2, DACH1, PDS5B, DCDC2, CRYM,
KLHL42, OR51G2, PDE3A, CISD1, LKAAEAR1, RASSF8, USP14, RPL3L, SOX17, AFAP1L2, LEFTY2, C15orf61, SLTM, MAMSTR, HSBP1L1, KLF13, TMEM231, RHOV, ZNF219, TSPYL4, MYADML2, FAM163B, TOGARAM1, ATP8A2, HOXD4,
CNNM3, MRGPRG, FIG4, CXorf38, RASSF5, NR1H3, PTHLH, PARD3, TEX46, BMP8A, GIPC1, CCNE1, LRP11, PAX8, ASH1L, CAPRIN2, ZFP82, NUTM2G, CXXC5, H1-4, WDFY4, CABP5, INHBB, ELOVL2, DNAJA4,
TDG, KCNIP2, PHF23, SORL1, TLX3, H2BC1, PCYOX1, ALDH5A1, GFOD1, OR51V1, MAFA, PRR23A, LHX9, PURB, C14orf180, SPANXN1, ID4, S100A3, HOXA4, BHLHE41, ID3, H4C1, CDH6, MT1HL1, HOXC9,
PARD6B, SECISBP2, GPX3, KRTAP1-1, OR6B3, CPTP, AMIGO3, NHERF2, NKX6-1, SSTR4, ITPR2, THEM6, RNF135, C1QTNF9, DUSP14, STMND1, KCNS1, NPDC1, LMNTD1, DISP3, SUFU, H4C6, TFAP2A, KLRG2, OR10A3,
WFDC6, FBXL8, UBB, PDXP, SAMD5, WTIP, AGRN, RAPGEF3, PLSCR3, PQBP1, RANBP9, GLO1, WNT1, RTN2, ETFBKMT, HAND1, CT47B1, HFE, FOXD3, MLLT1, ADAMTS15, GPR153, SLC17A2, SLPI, FRRS1L,
CDKAL1, BTN2A1, PIK3CB, SSMEM1, ADAMTS2, ARID4B, JMJD4, ROPN1B, ANKRD34A, CBR1, PLAG1, BICD1, TMEM158, TRIM67, WFIKKN1, MSC, TFG, H1-0, RIPOR3, GATA5, EID2, CELA2B, SLC12A2, EXOC3L2, TNFRSF13C,
PCDH11X, RHBDD3, TSPO, ONECUT3, SALL3, ABTB2, LRRC4, SIX1, POLR3D, ITPKB, GPR4, NHLH2, RHOBTB3, MGARP, CDYL, H3-5, OR13C2, APC, CAMTA1, VWDE, DDI2, ZNF385B, CROCC, SEC14L5, RCN3,
TMEM151A, SGSM2, H3C1, PLP1, KLF9, SOCS1, ANO8, CDRT15L2, PUM1, HTN1, TNFRSF12A, PARVB, ZXDA, GNG12, NLGN2, KMT2A, FGFRL1, ISM1, TMEM88, TM4SF5, RNF125, PDE8A, ZNF148, ALKAL1, C5orf46,
IPO8, FIGN, NANOS1, ZNF236, CTRB1, SUSD4, PANX1, SURF2, ACSS2, VAC14, HOXD1, RAB34, SCGB3A1, RALGDS, PDLIM7, PRELID3A, DDX17, ZDHHC11, RIF1, BCAN, KANK3, OR11L1, FAM229A, S100Z, NGLY1,
PCDH8, ACKR3, CYB561D2, KAT2B, HLA-DOB, FAR2, DNASE1, CDKN1A, FUT4, TOMM20L, FOXO3B, HRH3, CFC1, SOX5, E2F3, TREX1, BTBD10, FIBCD1, RECK, PRRX2, LGMN, CREG1, NKX3-1, ABTB1, CCDC33,
SVIL, VAMP2, WNT9B, STOX2, SLC39A9, LACTB, MGAT4B, PCDHGB6, H4C3, CHRNG, CDK20, STEAP1, SLC25A43, OR2T12, MROH6, FBXO10, HSF5, GPR62, PTPN21, POU4F2, TGFBR3L, C1QTNF6, FOXI2, CBLB, RHOXF1,
APBB1, WNT4, HPSE2, TCF24, INAVA, H3C6, ARHGEF16, CEPT1, MT1X, SLC8A1, JAG1, SMAD6, SLC41A1, ARHGAP44, HEBP2, MT1M, HDGFL1, ECT2L, AGMAT, ENDOG, WNT6, SYNJ2BP, AKT1S1, PLXNB2, TIMM8A,
MGAT1, ITIH3, SLC13A2, HOXB4, NRSN1, FHIT, PTF1A, GPSM1, ZFAND2B, PSEN2, NHLRC1, FBXO31, TBC1D26, HYAL2, APOE, SHARPIN, HOXB1, SAP25, PML, PHIP, TRIM56, RHEX, FGF18, OR10T2, GPR26

Link: https://depmap.org/portal/cell_line/ACH-000524
